Gene list: Defects in cobalamin (B12) metabolism
Species: Homo sapiens
Database: Harmonizome dataset Reactome Pathways 2014
Link: http://www.reactome.org/PathwayBrowser/#/R-HSA-3296469
Set type: pathway

Genes (87):
ENPP1, PTGS2, ACACA, MCCC1, PANK1, CTRB1, PC, AMN, NFS1, LMBRD1, NADSYN1, MMADHC, PNPO, ABCD4, MMACHC, SLC23A1, CYB5R3, SLC19A2, CUBN, GSTO2, MTHFR, DHFR2, GPHN, AASDHPPT, TPK1,
NADK, SHMT1, PRSS3, PANK3, NAMPT, PCCA, SLC5A6, NMNAT3, CD320, TCN2, ACACB, AOX1, TCN1, MMAB, QPRT, FLAD1, SLC46A1, FASN, PDZD11, FPGS, SLC2A1, CYP8B1, MTHFD1, MCCC2, NAPRT,
PPCS, THTPA, PANK2, GSTO1, PANK4, BTD, DHFR, NMNAT1, SLC25A16, PDXK, NMNAT2, PPCDC, MMUT, SLC2A3, SLC25A32, SLC23A2, MMAA, COASY, MTR, MOCS3, MOCS1, SLC19A3, SLC52A3, CYB5A, CTRB2,
ABCC1, PTGIS, SLC19A1, ACP5, HLCS, MTRR, MOCOS, CBLIF, PRSS1, PCCB, MOCS2, RFK
